ZBTB21 (zinc finger and BTB domain containing 21)
Homo sapiens, ChEA3 tissue library, lung

Content: genes co-expressed with the factor in samples of this tissue

Co-expressed genes (300):
DDX3X MCL1 PPP1R15B CHD1 SIRT1 PELI1 FEM1C OTUD4 FOSL2 ZFP36 CSRNP1 HIPK1 SGMS2 HIVEP2 SLC19A2 ETS2 TRIB1 DYRK3 PIGA TIPARP TP53BP2 NFKBIZ SLC25A25 AFF4 ATXN7
HECA JMJD1C NCOA7 TP53INP2 KLF6 TNKS2 PRDM2 CRY1 PPP1R15A FOSB ZSWIM6 PPP4R3A NR4A3 SIPA1L2 LONRF1 KDM6B KLHL15 ATF3 ICAM1 CHSY1 LYSMD3 ETS1 SOCS3 PER1 PNPLA8
DUSP16 HBEGF PPTC7 JUNB BRD1 LDLR ELL2 TSPYL2 LIG4 TNFAIP3 BTG2 BMAL1 BCL6 DDX3Y ZC3H12A NUP58 RIPK1 ZNF10 ZFAND5 NDEL1 STEAP4 DUSP8 SYNJ1 JUN WDR47
MAP3K2 JUND SPTY2D1 TOB2 BRAF SLC41A1 DYRK1A EGR3 CSRNP2 BACH1 ARL5B PPP1R10 SUSD6 SLFN11 RLF SLC25A44 ARRDC3 ERN1 JOSD1 INO80D MEX3C ITSN2 RPL31P12 GEM HIPK3
CEP120 PLK3 KLF9 BHLHE40 SIK3 BRD2 CEMIP2 SWAP70 SMCHD1 CHD2 PIK3C2A BTAF1 ITPKC RAPGEF1 RP11-90H3.1 PPATP1 MSL2 ZNF791 RP11-341N2.5 ARID4A NIBAN1 DOP1A TAPT1 ANKRD13C STAT3
HIVEP1 SOS2 CYTH1 CSGALNACT2 IL4R ANKHD1 SGK1 IL6R RASA2 TRAPPC10 FAM229A KLF4 PHF10 CDK17 RANBP2 ZXDB RNF19A RCAN1 LRIG1 CERT1 NR4A2 SIK2 GCH1 SAMD8 BMP2
ICAM4 RPL34P31 HMGXB3 UBL3 NR4A1 SPATA13 RTL5 C11orf96 SPRY4 PJA2 CTD-2651B20.5 EPC2 EGR2 INTS6L ETF1 OTUD3 KDM7A EZR USP38 ZNF331 PFKFB3 DLC1 RALGDS MFHAS1 MICAL2
CLK1 RP11-437B10.1 RNF19B MED23 ADNP2 RBBP6 PIK3CA USP12 ARID5A EP300 GTPBP1 IL1R1 CH25H CLUHP3 IKZF5 HSPB8 EDEM1 LRRC8C FAM53C SKI SLK EIF2AK3 CPEB4 RAF1 CCDC93
ELL NR1D2 ZBTB1 IRF1 NUFIP2 MBNL2 ERRFI1 BIRC3 PICALM ANKRD6 SLC25A32 LONRF3 ZNF654 CREBRF GABARAPL1 NUDT17 FBXO25 PCNX1 SERINC1 FNIP2 SKIL RNF145 LPIN2 OTUD1 ENTPD4
BCL2L11 LATS1 RP11-157L3.11 PNRC2 CYLD PHF1 NELFA DENND5A CCDC186 NUP98 ZC3H7A FOS IL7R YTHDC1 NFE2L2 CAPN7 NXF1 ATP11B SMC5 STIM2 MYLIP UBE2D3 RORA RND1 KLF10
NFIL3 AHR TENT5C KIDINS220 STX12 FCHSD2 PPRC1 RBMS1 USP16 RSRC2 CACHD1 NAMPT MAP3K4 CREBBP PIK3R1 RAB27A LIMK2 RHOT1 TOR1AIP1 TMPRSS2 NFKB2 TRHDE PTP4A1 PRDX3P1 MYADM
FOXO1 PDE4B ZNF800 MTMR6 CNOT6L USP36 FAM43A JMY MAP3K8 PBRM1 DDX6 SOCS2 EGR1 KLF3 SERPINB8 ARC B3GNT5 MAP3K3 BCLAF1 WDR26 SDC4 SCAF8 RGPD6 PLAGL2 SMAD4
